# PER2 (period circadian regulator 2)

Organism: Homo sapiens
Source: TFLink, small- and large-scale evidence

Targets (2):
TWIST1, SNAI2
